Organism: Mus musculus
Source: miEAA, miRWalk GO mature

microRNAs (5):
mmu-miR-124-3p, mmu-miR-223-3p, mmu-miR-297a-5p, mmu-miR-7b-5p, mmu-miR-758-3p

microRNA set: GO0003149 membranous septum morphogenesis
